Paludibaculum fermentans: curated Gene Ontology annotations
Source: UniProt-GOA
Evidence codes: EXP inferred from experiment

lacto-N-biosidase activity (molecular function, GO:0047403)
- IRI77_04675 (Lacto-N-biosidase/N-acetyllactosaminidase): enables, EXP PMID:39239753
